Organism: Mus musculus (genes given as human orthologs)
Source: Harmonizome dataset Allen Brain Atlas Adult Mouse Brain Tissue Gene Expression Profiles
Set type: tissue
Association: gene-tissue associations by differential expression of gene across tissues
Measurement: gene expression by in situ hybridization

High expression (491):
MESP1, NHEJ1, LHX6, GRK1, TRAT1, GBX1, HYAL2, TTLL4, OR52I2, AURKAIP1, MCHR1, HOXA10, KLHL10, TCERG1L, SIGIRR, ALOX12, COL9A2, CTNS, NDRG4, HMGB4, METTL1, FAM174C, JMJD8, FGD6, CIRBP,
PNMA2, TYMS, TERF1, VPS28, KLHL5, MPLKIP, OR6S1, VAV1, PLA2G3, RTL3, KRT15, TCF21, TBC1D10C, PHOSPHO2, NUFIP2, ADAMTS18, VCPKMT, CEBPE, RAB3B, RALB, ANGPTL7, CABYR, SVBP, TOX4, PIK3CG,
SIX3, LMOD3, DHFR, NLRC5, TEX22, ANKLE1, PFDN4, RNF213, F10, SLC26A3, PCDH8, KTI12, ITGAM, OR1I1, KDM4D, TEAD4, SYTL5, TAS2R1, NGFR, AQP7, IL17B, BAG4, NFKBID, TSLIG3B, PRG3,
LCN2, CYP24A1, HSCB, HSD3B1, VWA5A, SLC2A9, ACTRT2, KLHL29, PLAC1, IDH1, ITGAL, SPINK1, POLR2D, SGCZ, WNT16, C17orf58, ZNF267, SCARA5, DCP1B, UBE2Z, TMEM190, WDCP, CHAD, TMEM127, SGO2,
MAP3K11, MOB3B, C12orf60, SLC67A2, RIPK3, ZSCAN20, HSD17B10, BBOX1, TPCN2, ORC5, ADAM28, PGC, TBXA2R, KRT14, SASS6, ZBP1, IZUMO1R, SPAG11B, C19orf53, CPLANE1, ELFN1, PIWIL2, CD53, LRRC58, WNT8A,
TBX2, CARTPT, TPO, PAK1IP1, OR6F1, CTC1, CLN3, FNDC11, DERL3, PWP1, TAC1, LENEP, UPB1, TMEM161B, PIGY, RPF2, REG1A, NAB1, USB1, GPR149, NDUFC2, GABRG3, LRRC38, TEDC1, DCT,
PLIN5, GTSF1L, TGM6, CDK5RAP3, CRIP1, SMC5, ITK, GAREM1, HEATR1, ACER3, ERCC8, DXO, FBLIM1, SMARCA4, KPRP, PCED1B, GORASP1, CCDC146, CD247, LIPI, ODF2L, TOR4A, SGCD, SMC6, C1orf35,
APEX2, SHROOM1, SRBD1, ZP2, SYCN, INSYN2A, SLC6A13, SLC35D4, GRXCR2, UQCRC1, PPP1R2, MBIP, TEX44, TXNRD2, GNPDA2, TIFA, PUS10, DERL2, MYPN, NTRK1, SLC30A10, GPR83, SLC4A3, UBA1, SPAM1,
SLC22A12, PDIA5, C1orf53, AADAT, GALNTL6, ARR3, COL6A1, PDE10A, TWSG1, TNFAIP2, PACRGL, IL31RA, CASTOR1, RGS9, KCNE4, SERPINA10, ANKRD2, IFIT1B, MED10, MUC13, LRRC63, TP53RK, ENO4, SLC6A18, CNTROB,
ACSM5, YTHDF2, TBCB, COL4A2, GRM7, FABP12, CAV3, EFCAB11, SAP130, WNT2, ATP11B, WFDC9, NRG4, TRIQK, MCM8, HSD3B7, SSBP4, CHRNB1, MAJIN, DUS4L, OSGIN1, PLBD1, C1QTNF3, MED7, GPRIN3,
UCP1, ALKBH8, NDFIP1, BBC3, LRRC40, SNX25, HAO2, ZNG1A, ALCAM, CYP26A1, NEU3, ZNF839, NIPAL4, APLF, BCL2L10, SARDH, MEST, DPAGT1, GLMP, CST5, GDPD4, ISG20, MN1, EIF6, ARID3B,
METTL21A, PABPC4, NUPR1, DMBT1, TMEM128, ELL3, CHD1L, MCCC2, FTCD, LECT2, SLC25A24, NAPRT, MAGT1, C20orf141, MED28, GREM1, KIFC2, NUDT16, PTGS1, NTN4, GCC1, ZCRB1, PPT1, PHF5A, POU2F3,
MZT1, OR6B1, ARRDC2, SERTAD4, DEPDC7, IL33R, RAD51B, INSRR, TMEM183A, KHK, UFSP1, RLBP1, WBP1, DDO, GNRH1, ARMCX3, LANCL3, GALNT4, NT5DC1, PLCD3, ISOC1, POGLUT2, OR13D1, TMEM79, POLD1,
TMOD1, INO80C, LOC646862, AARSD1, EFHD1, SMTN, IL36B, CNOT6L, VANGL2, XRN2, ARPC1A, KATNBL1, AADAC, HEATR6, STK11, CCDC182, MPO, ABRACL, NUDCD2, PTRH2, STOM, SYDE2, SLC27A5, ELMO1, ARL6,
ADCY5, TMEM186, GYS1, EHMT1, MTMR9, P2RY10, SPACA7, RPL3L, PELI1, ZHX2, HTR4, OPTC, GPR6, PFDN1, SEMA3C, GNB3, RAMP2, SYNJ2BP, COLEC11, EXOC3, RALA, IKZF3, IRGC, C14orf180, MRGPRE,
LRRC55, EBP, ADORA2A, ERLIN1, KLK3, SLC5A11, RIC8B, SFXN2, CCL1, PPCDC, CIMIP6, CAPZA1, ERMAP, ATAT1, MTM1, BTF3L4, DAAM1, MAP2, SPATA19, XXYLT1, GAD1, SLC30A1, CCDC18, ERAP1, PLA2G4B,
ISX, CD4, TMEM121, FAM32A, IGFBPL1, EPM2AIP1, PTGS2, CINP, ORMDL3, PIK3IP1, BICDL2, CXCL10, DCLRE1B, ANG, NR2C1, CCN4, MPP7, SLC32A1, CRYZ, TXNDC11, CDH8, HNRNPL, KLHL7, BET1, SSBP2,
IRF7, HOXA7, GPR88, SLAMF7, MYL12B, FBP1, GNAL, FLRT3, PIERCE2, MPG, ZG16, LRRC8D, PSMD14, MTARC1, LSM11, MAIP1, PROM2, LIN54, PBX1, APBA3, ISYNA1, RPS6KA2, NR2E1, PLEK, IGF2BP1,
RAD51AP1, SAMSN1, STX17, ZEB1, DRD1, EEIG1, FERMT1, PI4K2B, HAUS4, EFHC2, GRIN1, VKORC1, ADAM12, TAPBPL, HSPA2, VMA22, TJP3, MMP3, S100PBP, VSIG4, SLC16A10, CHRNA2, FASTKD5, CCDC122, THAP7,
STOX1, CYB561D1, HES1, MAGI3, MFAP2, PPP4C, C1QC, HYAL1, INF2, RBM18, GALNTL5, EPHX3, NUFIP1, LACTB2, WDR12, G6PC1

Low expression (662):
HDDC2, CWF19L2, COLGALT2, MYO7A, IPMK, GPATCH2, RBFA, ZNF8, CFAP52, ADORA1, DAPK3, CDK5RAP2, MTERF1, LCN8, VPS13A, PTPDC1, YEATS2, CEP72, MRPL41, AP1G2, POLR1C, TNNT2, PPFIBP2, ZFX, RBMX,
ZSWIM8, NADK2, KRT8, TLL1, TSPAN12, DDX51, SKP2, HIPK4, PLXDC1, TPCN1, GTPBP3, TMEM8B, SV2B, PSMF1, SACK1E, NELL1, ELOA, SHISA4, ELOVL7, DAB2, MED12, TBX21, FAM107B, FOXK2, NCK1,
LCORL, FBXO16, BBS1, FPR2, NPNT, FAM13C, SLC16A6, ZNF354C, ABCA1, PRRX1, NRN1, TMEM263, CD164L2, CPD, NSRP1, EME1, ZNF274, HMBOX1, CRIPT, ANKLE2, KCTD18, TRMT10B, EMC10, HSH2D, KREMEN2,
NUP210L, PARD6A, TBP, S100A1, ZBTB26, ELP4, DHX37, SPIN4, LIG4, PGCKA1, INSR, GGPS1, MYBL2, MRRF, BDH2, UNC119B, EPG5, CNTRL, TAS2R31, RDM1, SHPRH, SPG11, ZBTB39, DDHD2, AP1S3,
GLT8D2, NPLOC4, MYF6, MBD1, TEKT5, KCNJ3, CRISP1, URB2, LIMK1, CFAP107, DDX59, CLASP1, SVIL, COBLL1, ERI1, ATP2C1, RASAL2, DSN1, PCLO, SEC23A, TTLL7, PTPN14, CELSR2, EXTL1, PTPN7,
LRRIQ3, ST3GAL6, PSMB3, NOX3, SRP19, PRSS58, TBC1D1, SPATA46, POGLUT1, SLC4A5, TRIM16, EIF4B, ITGB6, ZCCHC2, METAP1, KIF20A, RECQL4, ABLIM1, RIMS4, UBE2D2, CYB561A3, SSNA1, TRAF3, PARG, CYP4A11,
MRPS34, HTR2B, ZFP2, TAS1R2, NUDT12, GLS2, GNB5, ARAP2, TTC19, BICDL1, TBC1D25, LIAT1, PREB, ZNF266, ELL2, REL, MRE11, SAMM50, APEX1, LRRC61, NUP214, ARMC3, ZBTB6, TRIM36, TAF3,
NOTCH1, HOXC5, TTLL11, ABCC1, UFD1, TOPBP1, HTRA2, INHBB, MZB1, GAPDH, CTHRC1, ENC1, ACTR6, STYK1, ALOX5, CERS1, RPGRIP1L, KLHDC7A, FOXRED2, POU4F1, CLK3, DYNC2I1, HIGD1C, ZDHHC21, SACK1G,
GLTPD2, CFAP184, ANKRD26, FOXI2, ITGA6, KCNQ2, ERICH6, PTPN3, F2RL3, ITSN2, TLE6, ORAI3, TEX30, ATG3, KRT18, TRIOBP, HDAC9, NFYA, OTUD7B, KRT73, NEUROD4, IFT140, SCAMP1, GNA12, NECAB3,
POLR2A, POLR1B, MED20, PSMD5, ZNF704, HILPDA, PDGFA, DDX20, FOXR2, UGGT1, KIF1C, SSTR5, ANKS1A, HOXD1, LDHC, HDAC4, SLC30A3, CUL9, SEPHS1, TOGARAM1, ACKR3, RARRES1, EFR3B, MAPKAPK3, KRT77,
UPP1, CEP57, KICS2, EEF1AKMT1, SPATA4, HELB, SYVN1, TNKS2, MON1A, TCF19, BLNK, TBL1XR1, ACOX2, SGMS2, INVS, UBAC1, RPGRIP1, LCP2, FAM89A, PINX1, CSNK1D, LRBA, ZDHHC24, BCDIN3D, GOLGA1,
SRL, TYK2, TMEM273, SLC11A1, NRN1L, CLDN17, TNFRSF1A, ING2, CCDC43, SCFD2, STARD10, OTOP3, MYRF, CDH17, ZNF260, SCRT2, DHX38, DRG2, CFAP299, ZNF235, FKRP, ELK1, ARL14EPL, SRD5A2, PRDM2,
CCDC87, IL9R, TLCD3A, LPIN3, PIRT, CRAMP1, PYGO2, G2E3, IDE, FGD3, MTUS2, ZMAT2, DTX3L, EEF1D, DARS1, PURG, MPV17, STC2, ILRUN, APAF1, ALLC, CBL, CISD3, NUP155, NEUROD1,
DDX18, ALDH7A1, MAPK14, EIF2S3, ADAMTS7, UBXN2B, STOML3, PORCN, FYTTD1, HBEGF, GIMAP6, ACKR4, RND3, NFIC, ACER2, TBX22, FBLN5, MCM2, COPS7B, C5orf52, APBB2, APOBEC2, ZBTB17, RLF, SCGN,
INTS6L, UGT1A6, STK39, ACP3, EMC7, GSE1, MAK16, TEDC2, DYNLT2B, PLEKHM2, NR2F1, ITPKB, PATJ, CCDC17, CXXC5, NMNAT1, LRRCC1, RGS6, ZBTB4, BICD2, FAM8A1, TYW5, GFER, TDRD9, UNCX,
NINJ2, SLC16A12, FBXO31, RWDD1, OGFRL1, CDR2, C15orf40, MYLK3, KCNJ1, IL12B, BRPF1, DCAF6, CCT8L2, WFDC2, IGSF9B, NOL10, GRM4, TNMD, PI4K2A, NID1, RANBP3, TRIM50, WDFY1, ZKSCAN3, GLIS3,
PILRB, KIF3B, PAPLN, SLC2A6, SERINC2, IFNB1, TM4SF1, FGFR1OP2, TNNC1, DUOX1, DIXDC1, ICA1, VWA5B1, DDX54, DCPS, COL20A1, INPP5D, F5, E2F8, MRGPRF, TMEM151A, FBXO48, CYB561, RGCC, ARL8B,
CRTC1, UVRAG, UBE3C, ZFP37, PARP16, YEATS4, RNF217, CCND3, COQ3, RAP1GAP2, TFAP2A, AMZ1, TOMM22, SLC37A2, ZC3H7B, KDM7A, HEXA, STRBP, NPEPL1, GNAT1, STX8, KLHL26, GSKIP, HERPUD2, URB1,
AIRIM, SCEL, GRM8, WDR89, TMTC3, CENATAC, MFAP4, NXT2, TGFBRAP1, SCUBE2, GLRX3, TMEM216, TRADD, BCL9, EAF1, ACOT9, ITGA7, CCDC39, BST1, PLA2G2E, DENND6A, SLC24A1, GLRA4, PRDM15, PLSCR5,
GABBR2, LYPLA2, RAD1, SLC1A2, SLC10A6, HDAC1, PLEKHO1, OSTN, VAX2, TNFRSF19, AOAH, RALGAPA1, CIAO2A, TELO2, ZFTA, PCED1A, FADS3, LGALS2, MRPL33, SLC60A1, FKTN, GLS, MAX, GDPD5, WWC1,
CAMTA2, PRCP, PIGL, SKIC2, CFAP43, PLPBP, TMEM102, SYNRG, PRR14L, FBXL15, LIMCH1, PGPEP1, TEX28, SUDS3, MTHFD2L, C2CD3, RGS18, QTMAN, SH3GL1, OSGEPL1, AP3M1, RPP14, ADIPOR1, ZNF641, HS6ST1,
CDA, PLA2G4D, STK38L, NAXE, RPL37, SART1, POLI, MPDZ, SPRED2, COQ6, TRPA1, PAXBP1, HHIPL2, SOWAHD, IRAG2, MTUS1, VGLL1, GDF7, AKAP13, NUMA1, RASL11A, SPA17, EXOC6B, PROKR1, APBA1,
OPA3, LMNB1, FAM124A, DPCD, PDRG1, THEM4, ASCC3, ZNF18, ORAI2, C2orf69, AOC2, ACACB, SERPINA5, TREML2, MAPKAPK2, FN3K, FSAF1, KLHL18, RHOU, HSF1, PLAT, FSTL3, NCBP2, IQUB, MICALL1,
KIF6, MED24, HERC2, LOC728763, ETV2, COX20, SPRY3, USP25, UPK3B, SCO1, PRR29, GABPB1, POLR3K, DPY19L1, PRRT3, TNFRSF11A, MRPL49, CPEB3, MFAP3L, LUZP2, UCP3, MARCHF9, PCSK6, CIMAP2, CACNA1S,
ITGB1BP2, SFMBT1, OLIG3, SPDYA, MRM1, TANGO6, KATNIP, CASC3, GARRE1, FAM217B, MYOG, GOPC, TXNDC15, FYRD1, EIF2B3, SGCG, ZDHHC8, DDX21, PTPN21, TMEM98, NOL9, MIPOL1, SPATC1L, CCDC93, TUSC1,
SPTA1, SRSF9, USPL1, PTPN9, FOXP3, NFIX, ATG4B, AGPS, RPS6KA3, FZD7, SARS2, OSGIN2, FRMPD1, C19orf67, DOK4, RTN4R, BZW2, HADHA, SPIRE1, CYTH3, GLI2, TRMO, SH3GL2, AFAP1, PI15,
ANKRD29, CNNM2, RGP1, TMEM43, SATB2, MDH1B, MLLT6, RILP, GATAD2B, TCEAL5, FBXO41, BMS1

Gene list: superficial stratum of SeDg
